Gene list: r3 part of cochlear sensory column
Species: Mus musculus (genes given as human orthologs)
Database: Harmonizome dataset Allen Brain Atlas Adult Mouse Brain Tissue Gene Expression Profiles
Set type: tissue
Association: gene-tissue associations by differential expression of gene across tissues
Measurement: gene expression by in situ hybridization

High expression (1106):
FOXD4, PTPN6, MYH14, CDH3, MEX3A, KLC3, OCLN, ST7, S1PR3, ACER2, LPP, FIGNL1, CRYZ, TEDC2, CA7, SPRR3, NSUN5, FMN1, ARHGEF12, PYGM, EEF1AKMT2, CDC40, PGGT1B, MCRS1, CDC37,
OSGIN1, NRARP, HMCES, SVEP1, TBC1D7, SNX24, ACKR5, CYP4F12, ARMH3, UBE2D2, GLDN, CCDC126, APOM, ZDHHC5, CKB, AP5B1, NDUFC2, DNAJC15, KIAA1614, LPXN, KCNK18, ATP5MG, CD28, RHOQ, INHBB,
TWIST1, TSSC4, RNF207, CCDC117, PCGF1, SYNRG, TSEN54, TXLNA, MAFB, DTX2, MSANTD4, MORC1, ZFP36L1, C8B, ZNF790, SOAT1, CHRNA9, DVL3, FZD9, PTH1R, ESAM, AP5S1, YAP1, MS4A3, EDAR,
POU2F3, ZNF488, SMC1B, LGALS3, KYNU, TEK, STXBP3, PIEZO2, SLC36A3, WHRN, MREG, CROT, TLE3, GSX1, RAD23A, MRPL13, OTUD7B, ADGRG3, KANSL3, WDR86, NRM, ATAD2B, SEMA7A, COX6A1, PRXL2C,
GGH, ADGRG4, NPR3, PSMD12, SPATC1, CSRNP1, TERB2, COX4I2, IGFBP2, GNAT3, KRT23, TERT, WDR76, CWC22, ATP5PD, TMEM120B, ACSM2A, ELOVL2, SLCO4A1, DENND10, ADGRA2, LSAMP, RIBC2, OR51S1, LRRC8A,
DHRS3, RTL4, CLDN1, CENPH, RIMKLA, OOEP, CCDC85A, PAQR4, WDSUB1, VSX1, CCDC63, LMAN2, C5orf52, ING3, CXCR5, C3orf18, CKM, POLD4, FCER1A, TMEM98, ATL3, RBMX, DELE1, ZYX, SLC25A31,
HSD17B12, STARD13, FKBP7, OTOL1, MRS2, STYK1, ARHGEF19, LDAF1, CYP27A1, ALPL, CHCT1, RASGRP4, DHPS, P2RY13, DHDH, ITPK1, CYP20A1, PITRM1, ADGRF2P, CNOT1, XKR8, VWA5B1, NNMT, SGMS2, TAF6,
PYCR3, TRPM3, C1orf115, GAS6, TDRD9, RANBP10, SULT1C2, ZNF267, CEP70, OR52J3, GRXCR2, GRK2, NFYA, ANAPC11, FBXL9P, SF3B5, MUC6, ADSS1, CLDN2, NPHP4, LGMN, YAE1, EPN3, LOC100130301, HPGD,
FADS3, PTAFR, RHBDF2, SSC4D, LCORL, RENBP, STK24, MTRES1, MRPL17, CHST14, SAXO2, NAALAD2, TP53BP2, REC8, TMEM69, NDP, COL9A3, C1RL, TAX1BP3, KCNE2, CUL5, RHOT2, UNC13D, CYSLTR1, ETNK2,
CLMP, SLC46A1, CDH17, GPR119, CTNNA1, CRYBA2, MTHFD1, ARID5A, SEPHS2, CFAP298, ATP1B2, BOLA3, NOL10, RBM15B, TPT1, PLAG1, KCNQ4, DCTD, GLB1L2, ZCCHC8, ADCK2, KDM6A, OLIG2, C1QTNF5, LRAT,
GZMA, IL6, SERPINF1, EIF2B4, CIMIP5, BZW2, TPCN1, TMEM186, BIRC5, ESRP1, TRPT1, GOSR1, REX1BD, HES2, MCUR1, CLEC12B, YIPF6, FGD2, MAD2L2, VSIG10, FBXO40, POLR1E, SLC35G1, F2, DAZ2,
F11R, MDGA1, ATP6V0A2, NOL8, XCL1, METTL23, IGFBP7, EMX2, ENPP2, SLC16A9, RDH5, ROPN1L, NAF1, F13A1, FAF1, PGPEP1, PRELID2, FBLN5, PPP1R13B, ADGRF3, TOR3A, NOTCH2, STON1, SPRYD4, ECRG4,
PKN2, SCNN1B, HSPBAP1, HIC1, HEMK1, ADRM1, SSPOP, CHRAC1, ANXA9, PPP6R3, STAC2, SOSTDC1, CNTN5, PCOLCE, CCPG1, TRPC5, DPPA5, PLPPR1, ANTXRL, ELOVL5, RPP25L, LAPTM4A, PBXIP1, LCP1, NIBAN2,
RBP1, CUL2, MMRN2, ID1, PIR, PDSS1, ACTR6, OTX2, CNOT9, SLC25A20, NAT2, EPS15L1, NFE2, PPARG, MTHFD1L, SSH2, PEX10, ESM1, TMEM154, SIRT5, THYN1, GOLGA1, TAX1BP1, CFAP91, SLC26A2,
MID1IP1, FMO4, FGF1, ZNF367, TRPV4, LIFR, PICALM, OR6K2, DDX60, ANXA5, NRTN, TCIM, DOCK2, BBOF1, RGS1, IFNE, LPAR2, MICALL1, AQP5, SYPL1, FH, C16orf90, TEX13A, BMP6, COL8A1,
TSFM, HP, CYP2F1, CD226, DQX1, MR1, SF3A1, GLMP, CD164, NUDT9, GSX2, NUDT21, C12orf71, POU2F1, CLEC6A, OCA2, MFAP4, ZNF627, ZNF175, FBXL21P, SERPINB9, MRPL47, CCR5, MRC2, DYNC1I1,
SHMT1, PLA2G10, CD82, PPM1B, SOX6, WNT11, EFNB1, OR51B6, MGAT3, EOGT, RXFP4, TMEM232, ARL4D, PVALB, CD200R1L, GPR108, PRMT3, GEMIN6, LPAR4, WLS, KYAT3, WFDC2, CSRNP2, VCAM1, DHX29,
RASSF8, RTEL1, P4HA2, EZR, SCRT1, RPTN, MRPS21, PLBD2, FZD4, UQCR11, SH2D4B, TCN2, SSTR3, PHPT1, SLC2A10, ZNF317, HOXA9, ACE, PAG1, TBX10, SLC29A4, TRAF2, SLC24A5, ABCA4, ZNF354C,
BAMBI, CFAP263, MPPED2, CFAP57, ALKBH5, EDF1, EIF2A, SIRT3, BAX, BFSP2, CAB39L, CHGB, FOXC1, ZNF717, FOLR1, SUSD6, DMRT3, ARHGAP33, TMEM108, PHKB, SOS1, PACSIN2, ELF2, NOL12, MRPL1,
CCL20, BRPF1, CARD9, POMC, NAAA, SLC25A19, PRXL2A, CXCR6, KLRB1, ALS2CL, TMEM120A, SLC6A17, LIM2, TRMT5, FADS6, TEAD1, ASB11, ICOS, TMEM26, EBNA1BP2, DCTPP1, RPS10, MAPKAPK2, SUV39H2, FBXW8,
MTRR, RFC2, STRA6, ANKRD40, LTAP1, CFAP206, C2orf42, F5, ATAD3A, WDR62, EPHX1, TRNAU1AP, SLC2A5, LRRC32, ACOX2, HOXB9, JMJD8, HIGD2A, PRELP, SNAPC4, PIPOX, TAS2R39, CCDC171, ABHD3, IGF2BP2,
EHD4, PITX3, BCAM, PSAP, COX6B2, DMC1, DTD2, TRIM37, NGFR, TP53INP2, SCYL1, ZNF416, CXorf65, ETV2, ATP5F1A, LRRC1, PHLDB1, UCHL5, LOC102723545, TFAP2A, FBLN7, KANK2, GPR150, ECM2, COL27A1,
AADACL4, SPHKAP, ANKS1A, ANKRD29, ZNHIT6, GOLIM4, MLLT1, ADGRG7, POLR3E, COL8A2, BHLHA9, SERPINH1, RFX2, PUS3, MELTF, P3H2, C12orf42, FANCG, MPP7, TAS2R46, R3HCC1L, SYVN1, LRRC39, TUBE1, EHD1,
MAP3K14, SPMIP3, CASS4, SNAI1, CLU, SDR9C7, LSMEM1, ELK3, ITGB8, HIGD1B, AGAP3, ASPRV1, EIF2AK2, STK32B, ADGRA3, ANKIB1, FERMT1, C15orf61, TAS2R14, JHY, MYH11, KCNK13, WDFY1, FAM216B, ADARB1,
RCN3, PLA2G2F, SAA1, FOXD3, TRIM3, TAS1R2, GGACT, ADAM2, MAP4K1, CYP4A22, IL17RD, DGKK, FAM219B, LYRM9, ADRB2, SLC12A2, DRC9, LOC81691, MTUS1, EIF2S3, OTOG, MRPS12, DIPK1C, CPNE3, VEGFA,
MRPS24, PLA2G7, TNFSF12, NCKAP5, WDR36, TNFRSF17, C1orf21, GNG5, RABEP2, PTAR1, ADAMTSL5, SHROOM4, TNS2, CDC34, ZUP1, NAGPA, MYO7A, COTL1, LIF, GCKR, LRRC59, SYCE3, SBSN, PRICKLE2, HSD17B10,
OR6A2, PSMC1, RHPN1, DDAH2, COL4A6, SLC25A3, TTLL3, VWA3A, DNAH10, ZFP28, NFIC, TIMD4, MYBBP1A, FLII, RUSC2, SGK1, PXMP2, UBXN7, HDLBP, MAGEB1, UNC119B, ZNF804A, ENG, CDO1, CD74,
CYYR1, COX4I1, CCL13, MIGA1, C8orf82, VARS2, EPX, NEU1, TAF4B, ZBTB7A, CEP295NL, MXRA8, ATF6, SLC22A4, APEX2, ETFA, C6orf136, ZBTB48, ACY3, RAI2, VPS37B, WIPF1, SLC5A6, ADCY8, L3HYPDH,
NABP2, COPE, ELMO3, S100A8, SEC11C, HOMER3, CCDC157, LRRC26, NR1D2, SLC12A7, RHOG, RBM38, HS3ST1, PLA2G4D, RPAP2, RPS6KA1, ENPEP, ASB2, NUP210, SOST, ADAM21, PCF11, RCOR1, GATA4, MZB1,
OR52B4, BLNK, SMC6, INCENP, UQCR10, SMPD1, ATP2A3, CD22, FOXJ1, HEY2, PLBD1, PRR15, SLC16A4, MMS19, KCNJ10, FAM234A, SELENOT, TRPC7, TRPC4AP, ELOA, GYPC, TLX1, DNAJC5G, SDS, TRIR,
IL1A, AUH, TMEM234, SLC39A12, MICALL2, NPC2, AOX1, PIGF, TMC5, UFM1, USH1C, ERBIN, RALGAPA2, MIOS, NIFK, NOTCH3, ENTPD2, KCTD8, GID8, STIM1, TTR, A4GNT, CLEC16A, BDKRB1, RADIL,
SHPRH, MCEE, KPTN, MED12, SORBS3, MRGPRX3, RBM47, XYLB, VNN1, DAAM2, HMGCS2, EPM2A, PAICS, CCNI, EXTL2, ZNF780A, CNTFR, PARD3, GBP2, PCNA, EMILIN3, ATP4A, GTF2E2, GPRC5C, TBC1D1,
NCR1, BICC1, POLE2, ZBTB46, TRNP1, SH3BP1, CTR9, NELFE, CDH15, ST6GALNAC2, FAM78A, TRAF3IP3, BNIP1, LMX1B, ATP5MC3, DMGDH, HOGA1, SLC39A2, BTF3L4, TMC8, TBC1D9, PDIA4, FUNDC2, TSSK3, ANK1,
IMPG2, COX7A1, UBE2T, KRT18, PGBD1, BCL6, GLIPR1L2, CYB561, DNAJC19, EDA2R, ARMH4, FRMPD1, SELENOO, EPAS1, CDK5RAP2, NUMA1, GRIN2C, IL2RB, BUB1, ME2, CCDC14, MYO1C, FABP2, MANSC4, ETV6,
GPX6, CDC42EP1, CCR3, RRP36, CHD7, ATG2A, KCNK7, MGMT, STX18, TBXA2R, ASTN2, BLVRB, LURAP1, MORC2, TTC24, GHSR, ST3GAL3, STEAP4, SLC26A6, CTSC, FADS2, RAPGEF3, ERCC6L, NCOA2, MMP24,
TP63, RPL18A, ETFRF1, TTC21A, SLC15A3, FOXD1, AXL, TSPAN8, CDKN1A, SCG3, GRB14, PCBD2, PDZRN4, NOP53, NLE1, SRGAP2, BOC, NDUFA2, TCP11L1, DHRS1, PTHLH, OR51T1, BORA, TJP2, HSF2,
LRWD1, FKBP5, SDR39U1, IQCE, FAM117A, ARHGEF6, HOXC5, IQSEC3, SFXN5, CD6, DSTN, HEPH, PABIR1, STK17B, NRXN1, SLC22A14, ACO2, PRPF4, LCOR, TMEM100, FBXL15, KLHDC7A, PPM1J, MEF2B, MPC2,
BACC1, TRIM35, CD300E, ANAPC13, MGP, CHCHD10, SREBF1, BNC2, HIF3A, TTC39B, SLC7A10, MATN3, DNAH7, CST9L, TBX20, LRRC49, CTSV, PSD2, CABP2, TULP1, SNTA1, ZZEF1, GRID2, LOC100507656, AIFM3,
GJA5, CCR1, EEF2, RRH, ADA, ARMC7, SHCBP1L, ZCCHC4, RNFT1, MAPK15, ITIH2, PDS5B, SDF2L1, SULF1, TXN, CNN3, TFPI2, ODAD1, FOXP3, DHRS7, ANGPT2, COBLL1, FANK1, TYMP, TNMD,
NEK2, ZNF474, ASIC1, RABAC1, GUCA1B, BANF2, GNG13, LDHD, TNS4, XCR1, PHACTR2, NRAS, ESRRB, STRC, LRRC14, MALT1, C6orf47, KLK7, GDF7, TMEM95, FOXR2, ST13, MRPS18B, DENND2B, CRB2,
ARHGAP25, SPP1, ASPH, EFR3B, NUDT7, POLR3C, FAM120A, ZNF473, NDUFS1, ZC3H4, NREP, ZNF521, CBLN4, PDLIM4, STAP2, SLC9A5, CACFD1, TAS2R40, IL6ST, PSORS1C2, KRT4, MYOF, IFFO1, ZNF383, ODF2L,
TMEM50B, OGDH, SOWAHB, FGF6, ZNF616, PAFAH2, ST3GAL2, WASHC1, PSMD10, UQCRHL, GUSB, INPP5J, RPGRIP1, UBE2F, GPN2, SNX27, NEUROD1, HNRNPA2B1, NCAPD2, KCNE4, ALDH7A1, MMP14, RINL, MPHOSPH10, PRLR,
ZDHHC6, TGFB3, JMJD6, CCDC60, MAN2B2, BCAN, BNC1, DTNA, MPP3, FGD4, WDR55, LONP2, TPK1, XRCC6, INPPL1, TTLL5, SNX5, CYSRT1, FOXI1, PDGFA, ACAD8, HPD, GCK, PHF23, NFKBIE,
SPTLC1, CCDC33, FGF5, CISD1, FAM174C, LRRC10B, ABCA8, SH2B1, MYADM, SDF2, LIAT1, MLPH, SUOX, SYNE1, S1PR2, TLL1, TGFBRAP1, TSPAN33, ATP2C1, GLTPD2, CAPRIN1, RAP1GAP2, ITPRIPL1, HPS4, POMGNT2,
DPF3, SOX13, COX7A2L, PTCD3, MAPK1IP1L, TMEM39B

Low expression (493):
LOC100505767, HELT, HJV, CEMIP2, RHBDL2, TXNDC17, SACK1B, RDH16, MYH13, PRKG2, PKD1L1, ZFP1, WDR72, AGO2, DCX, FGF23, CIDEA, QRICH2, ZNF407, CASP6, SLC25A29, ALX3, GALNT5, AKT1S1, GPER1,
FAM76A, VIP, HPF1, IFT54, POLA1, DLX6, AFF4, PILRA, SACK1F, FUBP3, SELP, TRPV1, TMEM79, VEZF1, ENTPD8, NTN3, TAFA5, VCPKMT, CREG2, ACAP2, ASF1A, LRRC72, WRNIP1, ZFP57, COMMD1,
RTL1, INTU, BRD9, EFNA4, SEC61B, DCC, LRFN3, SPINT4, CCR6, ADH4, ADGRF1, TMEM131L, ORMDL1, HDGFL3, DGUOK, NOD1, CD79B, GDPD3, DUT, GPR83, FBXO10, COG3, SPRED3, CNGB3, CDCA4,
MAGOHB, SPACA7, USP27X, RBBP9, FBXW11, JPT1, CYB561D1, SLC27A3, CLCN1, LZTS3, ARNT2, SH3GLB2, PTPN1, PCNP, B4GALNT2, TENT5A, GDF15, ALDH3B1, NR0B1, UBALD1, MRM2, MED1, PLPP2, SLC1A4, OMP,
UBE2Q2, NHLH1, RTKN2, GOLGA5, TMEM50A, NGB, EFCC1, B3GNT1, CHSY1, PTOV1, RUNX2, TTC7A, TFE3, NXPH2, ATP8A1, FTMT, MMD2, RAB26, UNC13A, HOXC8, MEOX2, TNFRSF13C, SNAPC2, CLCN2, PTPRO,
PCDH19, TLL2, DERA, CD80, ENC1, PTPRG, PGAM5, ARL16, SGSM2, LRRC63, GNG4, FAM228A, CMTM2, DCP1B, OR1Q1, GNGT1, USP6NL, TNFRSF19, FBXO25, XPNPEP1, ZFR2, SPRN, NT5C1B, RHOV, L3MBTL1,
RAD1, TMEM82, TNFRSF11A, GK2, HNRNPAB, ZNF513, TAC3, WIPF2, IL33R, HAUS6, ZMYM2, CHMP1B, FSCN1, DPYS, ADGRG6, GARNL3, ADGRA1, NT5C, ATP2B4, RERG, SEZ6L, TIMCC, JAG2, SYNPR, GGCX,
PTP4A1, GNGT2, AIPL1, GJB3, COLEC10, PTPRU, SIGIRR, SPMAP2, NFKB2, MECP2, RPL21, SLCO4C1, RPS6KA4, LPCAT1, CRELD2, PNRC1, FNDC9, MED11, LAMA4, SMURF2, YTHDC2, TYW3, RASGEF1A, VSTM2B, NCOA5,
CGA, SAG, ZNF569, GRB2, PPP1CB, TACR1, STRN, SPOCK3, GPM6A, C1QB, SETD1A, CDH10, LNPK, ARVCF, GPC2, CRPPA, MID2, ATR, HERC4, CSMD1, NPTX2, LIMCH1, GPD2, ZNF773, VAMP2,
SCN2A, MBOAT7, NFRKB, PAMR1, ZMYM6, PCDHA11, UVSSA, CHFR, PPEF1, NOPCHAP1, AGBL2, ASB7, AGL, TYMS, CLSPN, NSF, SF3B1, VAPA, GABRR2, CNN2, CCDC51, CYB5A, GINS1, BTN2A2, PTBP2,
DONSON, CGGBP1, BCR, RBM22, HIKESHI, SCN4A, SPPL3, SPDEF, TCERG1L, MYEF2, TYR, PKMYT1, BRD1, ASB4, TPO, MS4A8, SRSF3, SIM2, ICA1L, CFP, TOR2A, CFAP20DC, NDC1, PDPK1, NSD3,
RGS9, MAPKBP1, PCDHA3, CIB2, GPR55, HSD17B6, CST6, GPR107, RNF166, DDOST, BRD3, IL17D, EPB41L4B, P4HTM, FAT3, ABI2, RAD17, LMOD3, FOXJ2, TET2, STARD4, HSPA1L, FAM120C, IGBP1, NXPH1,
CALCR, TRIM50, L1CAM, DBNDD2, S100A4, FCRL5, PDE8B, COA8, FARSA, KCND1, SLC24A3, SEMA4B, OLFM2, CPNE1, CSPG5, PARVB, PSD, BPIFA3, SUSD2, GATA1, PKIA, NPHP1, GAPT, HGF, NUB1,
TRIT1, BANK1, BBS4, GNAO1, RBM12B, EDN2, RXFP3, AVPR1A, UPF3B, SSBP1, CCDC125, BOLL, CCL5, PRRC2B, CCER1, ANKRA2, MRGPRE, BLOC1S6, GET1, KMT2E, TLE2, FAM216A, COX17, CCNC, N4BP1,
SET, PRG3, SPRYD7, TFAP2C, PPP3CA, SMARCA1, SDF4, RAPSN, TRAF7, TCF3, ZNF628, GCC1, SLC25A14, OSCP1, SPATA32, PTPN14, HTT, PIANP, ATPAF2, NLGN1, TMEFF2, REG3G, SUSD3, CTNS, FBXL2,
GPRASP3, CTDP1, PLEKHS1, ALG5, BCL10, SLC22A1, NEIL2, SNRPD3, ERN2, SNCAIP, NXPE2, ADAMTS13, FAM50A, ESR1, PPP1R21, MRPL50, DOK2, FUT7, SPIDR, TMEM87B, PNCK, GPS1, NPY, FARSB, ABI1,
CWH43, USP12, SYF2, OTOS, OR6N1, HMMR, CACNA1B, SRSF1, ZNF579, CDK2AP2, EPHA3, NGF, GPR146, ARHGAP39, KNTC1, RAB3GAP1, ZNF32, SNRPA1, DNAAF5, FBXW2, VGF, BMPER, YY1, HPCAL4, GPX5,
LRRC47, TRERF1, UBE2D3, PHKA1, NUP160, AKNAD1, SHC3, LRTM2, ADCYAP1R1, CPXM1, EIF3E, KAT7, CNNM1, SERPINA11, FLT3LG, ASTN1, RTF1, TTYH3, PAK6, ESD, C19orf53, SLC5A12, JCAD, ATP6V0E2, LY86,
RALBP1, PLAUR, WIPI2, NEIL1, TOP3A, CAMKK1, MORN4, WAC, SMARCA4, PNLIP, MOSPD3, DUSP11, ANAPC7, PTK6, SETD5, NUP205, RGS20, SEMA4A, DRD2, ZNF771, LRRC15, PRPF3, SHISA9, RNF214, CDH16,
ECD, LSM12, RASAL1, DUSP22, CST11, PRKCE, AATF, KIF24, SREK1, AK2, CRB1, KCNH7, LY6H, RNF168, OR51I2, IFT140, SPDYA, PLXNA3
